Organism: Homo sapiens
Source: miEAA, MNDR precursor

microRNAs (545):
hsa-let-7a-1, hsa-let-7a-2, hsa-let-7a-3, hsa-let-7b, hsa-let-7c, hsa-let-7d, hsa-let-7e, hsa-let-7f-1, hsa-let-7f-2, hsa-let-7g, hsa-let-7i, hsa-mir-1-1, hsa-mir-1-2, hsa-mir-100, hsa-mir-101-1, hsa-mir-101-2, hsa-mir-103a-1, hsa-mir-103a-2, hsa-mir-103b-1, hsa-mir-103b-2, hsa-mir-105-1, hsa-mir-105-2, hsa-mir-106a, hsa-mir-106b, hsa-mir-107,
hsa-mir-10a, hsa-mir-10b, hsa-mir-1179, hsa-mir-1180, hsa-mir-1181, hsa-mir-1183, hsa-mir-1202, hsa-mir-1207, hsa-mir-122, hsa-mir-1224, hsa-mir-1227, hsa-mir-1228, hsa-mir-1229, hsa-mir-1231, hsa-mir-1233-1, hsa-mir-1233-2, hsa-mir-1234, hsa-mir-1236, hsa-mir-124-1, hsa-mir-124-2, hsa-mir-124-3, hsa-mir-1245a, hsa-mir-1245b, hsa-mir-1246, hsa-mir-1247,
hsa-mir-1249, hsa-mir-1256, hsa-mir-1258, hsa-mir-125a, hsa-mir-125b-1, hsa-mir-125b-2, hsa-mir-126, hsa-mir-1260a, hsa-mir-1266, hsa-mir-127, hsa-mir-1271, hsa-mir-1273c, hsa-mir-1275, hsa-mir-128-1, hsa-mir-128-2, hsa-mir-1285-1, hsa-mir-1285-2, hsa-mir-1286, hsa-mir-1287, hsa-mir-129-1, hsa-mir-129-2, hsa-mir-1290, hsa-mir-1293, hsa-mir-1296, hsa-mir-1297,
hsa-mir-1299, hsa-mir-1301, hsa-mir-1302-1, hsa-mir-1302-2, hsa-mir-1302-3, hsa-mir-1302-4, hsa-mir-1302-5, hsa-mir-1302-6, hsa-mir-1302-7, hsa-mir-1302-8, hsa-mir-1303, hsa-mir-1305, hsa-mir-130a, hsa-mir-130b, hsa-mir-132, hsa-mir-1322, hsa-mir-1323, hsa-mir-133a-1, hsa-mir-133a-2, hsa-mir-134, hsa-mir-135a-1, hsa-mir-135a-2, hsa-mir-135b, hsa-mir-136, hsa-mir-138-1,
hsa-mir-138-2, hsa-mir-139, hsa-mir-140, hsa-mir-141, hsa-mir-142, hsa-mir-143, hsa-mir-144, hsa-mir-145, hsa-mir-1469, hsa-mir-146a, hsa-mir-146b, hsa-mir-1471, hsa-mir-147a, hsa-mir-147b, hsa-mir-148a, hsa-mir-148b, hsa-mir-149, hsa-mir-150, hsa-mir-151a, hsa-mir-151b, hsa-mir-152, hsa-mir-153-1, hsa-mir-153-2, hsa-mir-154, hsa-mir-155,
hsa-mir-15a, hsa-mir-15b, hsa-mir-16-1, hsa-mir-16-2, hsa-mir-17, hsa-mir-181a-1, hsa-mir-181a-2, hsa-mir-181b-1, hsa-mir-181b-2, hsa-mir-181c, hsa-mir-181d, hsa-mir-182, hsa-mir-1827, hsa-mir-183, hsa-mir-184, hsa-mir-185, hsa-mir-186, hsa-mir-187, hsa-mir-188, hsa-mir-18a, hsa-mir-18b, hsa-mir-1909, hsa-mir-190a, hsa-mir-190b, hsa-mir-191,
hsa-mir-1915, hsa-mir-192, hsa-mir-193a, hsa-mir-193b, hsa-mir-194-1, hsa-mir-194-2, hsa-mir-195, hsa-mir-196a-1, hsa-mir-196a-2, hsa-mir-196b, hsa-mir-197, hsa-mir-198, hsa-mir-199a-1, hsa-mir-199a-2, hsa-mir-199b, hsa-mir-19a, hsa-mir-19b-1, hsa-mir-19b-2, hsa-mir-200a, hsa-mir-200b, hsa-mir-200c, hsa-mir-202, hsa-mir-204, hsa-mir-205, hsa-mir-206,
hsa-mir-208a, hsa-mir-208b, hsa-mir-20a, hsa-mir-20b, hsa-mir-21, hsa-mir-210, hsa-mir-211, hsa-mir-2110, hsa-mir-212, hsa-mir-214, hsa-mir-215, hsa-mir-216a, hsa-mir-216b, hsa-mir-217, hsa-mir-218-1, hsa-mir-218-2, hsa-mir-22, hsa-mir-221, hsa-mir-222, hsa-mir-223, hsa-mir-224, hsa-mir-2355, hsa-mir-23a, hsa-mir-23b, hsa-mir-24-1,
hsa-mir-24-2, hsa-mir-25, hsa-mir-26a-1, hsa-mir-26a-2, hsa-mir-26b, hsa-mir-27a, hsa-mir-27b, hsa-mir-28, hsa-mir-2861, hsa-mir-296, hsa-mir-297, hsa-mir-298, hsa-mir-299, hsa-mir-29a, hsa-mir-29b-1, hsa-mir-29b-2, hsa-mir-29c, hsa-mir-300, hsa-mir-301a, hsa-mir-301b, hsa-mir-302a, hsa-mir-302b, hsa-mir-302c, hsa-mir-302d, hsa-mir-302e,
hsa-mir-302f, hsa-mir-30a, hsa-mir-30b, hsa-mir-30c-1, hsa-mir-30c-2, hsa-mir-30d, hsa-mir-30e, hsa-mir-31, hsa-mir-3130-1, hsa-mir-3130-2, hsa-mir-3148, hsa-mir-3151, hsa-mir-3163, hsa-mir-3179-1, hsa-mir-3179-2, hsa-mir-3179-3, hsa-mir-3186, hsa-mir-3196, hsa-mir-32, hsa-mir-320a, hsa-mir-320b-1, hsa-mir-320b-2, hsa-mir-320c-1, hsa-mir-320c-2, hsa-mir-320d-1,
hsa-mir-320d-2, hsa-mir-320e, hsa-mir-323a, hsa-mir-323b, hsa-mir-324, hsa-mir-325, hsa-mir-326, hsa-mir-328, hsa-mir-329-1, hsa-mir-329-2, hsa-mir-330, hsa-mir-331, hsa-mir-335, hsa-mir-337, hsa-mir-338, hsa-mir-339, hsa-mir-33a, hsa-mir-33b, hsa-mir-340, hsa-mir-342, hsa-mir-345, hsa-mir-346, hsa-mir-34a, hsa-mir-34b, hsa-mir-34c,
hsa-mir-361, hsa-mir-362, hsa-mir-363, hsa-mir-365a, hsa-mir-365b, hsa-mir-367, hsa-mir-369, hsa-mir-370, hsa-mir-371a, hsa-mir-372, hsa-mir-373, hsa-mir-374a, hsa-mir-374b, hsa-mir-375, hsa-mir-376a-1, hsa-mir-376a-2, hsa-mir-376b, hsa-mir-376c, hsa-mir-377, hsa-mir-378a, hsa-mir-378b, hsa-mir-378c, hsa-mir-378d-1, hsa-mir-378d-2, hsa-mir-378e,
hsa-mir-378f, hsa-mir-378g, hsa-mir-378h, hsa-mir-378i, hsa-mir-379, hsa-mir-381, hsa-mir-382, hsa-mir-383, hsa-mir-384, hsa-mir-3940, hsa-mir-409, hsa-mir-410, hsa-mir-411, hsa-mir-421, hsa-mir-422a, hsa-mir-423, hsa-mir-424, hsa-mir-425, hsa-mir-4257, hsa-mir-429, hsa-mir-4306, hsa-mir-431, hsa-mir-432, hsa-mir-433, hsa-mir-448,
hsa-mir-449a, hsa-mir-449b, hsa-mir-449c, hsa-mir-450a-1, hsa-mir-450a-2, hsa-mir-450b, hsa-mir-451a, hsa-mir-451b, hsa-mir-452, hsa-mir-454, hsa-mir-455, hsa-mir-483, hsa-mir-484, hsa-mir-485, hsa-mir-487a, hsa-mir-487b, hsa-mir-488, hsa-mir-489, hsa-mir-490, hsa-mir-491, hsa-mir-492, hsa-mir-493, hsa-mir-494, hsa-mir-495, hsa-mir-497,
hsa-mir-498, hsa-mir-499a, hsa-mir-499b, hsa-mir-500a, hsa-mir-500b, hsa-mir-501, hsa-mir-502, hsa-mir-503, hsa-mir-504, hsa-mir-505, hsa-mir-506, hsa-mir-507, hsa-mir-508, hsa-mir-509-1, hsa-mir-509-2, hsa-mir-509-3, hsa-mir-510, hsa-mir-511, hsa-mir-512-1, hsa-mir-512-2, hsa-mir-513a-1, hsa-mir-513a-2, hsa-mir-513b, hsa-mir-513c, hsa-mir-514a-1,
hsa-mir-514a-2, hsa-mir-514a-3, hsa-mir-515-1, hsa-mir-515-2, hsa-mir-516a-1, hsa-mir-516a-2, hsa-mir-516b-1, hsa-mir-516b-2, hsa-mir-517a, hsa-mir-517c, hsa-mir-518a-1, hsa-mir-518a-2, hsa-mir-518b, hsa-mir-518c, hsa-mir-518e, hsa-mir-518f, hsa-mir-519a-1, hsa-mir-519a-2, hsa-mir-519b, hsa-mir-519c, hsa-mir-519d, hsa-mir-519e, hsa-mir-520a, hsa-mir-520b, hsa-mir-520c,
hsa-mir-520d, hsa-mir-520e, hsa-mir-520f, hsa-mir-520g, hsa-mir-520h, hsa-mir-521-1, hsa-mir-521-2, hsa-mir-522, hsa-mir-523, hsa-mir-524, hsa-mir-525, hsa-mir-526a-1, hsa-mir-526a-2, hsa-mir-526b, hsa-mir-527, hsa-mir-532, hsa-mir-539, hsa-mir-542, hsa-mir-544a, hsa-mir-544b, hsa-mir-545, hsa-mir-548a-1, hsa-mir-548a-2, hsa-mir-548a-3, hsa-mir-548b,
hsa-mir-548c, hsa-mir-548d-1, hsa-mir-548d-2, hsa-mir-550a-1, hsa-mir-550a-2, hsa-mir-550a-3, hsa-mir-550b-1, hsa-mir-550b-2, hsa-mir-551a, hsa-mir-552, hsa-mir-557, hsa-mir-561, hsa-mir-564, hsa-mir-567, hsa-mir-569, hsa-mir-570, hsa-mir-571, hsa-mir-572, hsa-mir-574, hsa-mir-575, hsa-mir-577, hsa-mir-582, hsa-mir-583, hsa-mir-584, hsa-mir-589,
hsa-mir-590, hsa-mir-591, hsa-mir-592, hsa-mir-593, hsa-mir-595, hsa-mir-596, hsa-mir-598, hsa-mir-599, hsa-mir-600, hsa-mir-601, hsa-mir-602, hsa-mir-603, hsa-mir-605, hsa-mir-608, hsa-mir-610, hsa-mir-611, hsa-mir-612, hsa-mir-614, hsa-mir-615, hsa-mir-616, hsa-mir-617, hsa-mir-619, hsa-mir-621, hsa-mir-622, hsa-mir-624,
hsa-mir-625, hsa-mir-627, hsa-mir-628, hsa-mir-629, hsa-mir-630, hsa-mir-632, hsa-mir-633, hsa-mir-635, hsa-mir-636, hsa-mir-637, hsa-mir-638, hsa-mir-640, hsa-mir-641, hsa-mir-642a, hsa-mir-642b, hsa-mir-646, hsa-mir-647, hsa-mir-648, hsa-mir-650, hsa-mir-652, hsa-mir-654, hsa-mir-655, hsa-mir-657, hsa-mir-658, hsa-mir-659,
hsa-mir-660, hsa-mir-661, hsa-mir-662, hsa-mir-663a, hsa-mir-663b, hsa-mir-668, hsa-mir-671, hsa-mir-675, hsa-mir-7-1, hsa-mir-7-2, hsa-mir-7-3, hsa-mir-708, hsa-mir-711, hsa-mir-718, hsa-mir-744, hsa-mir-758, hsa-mir-760, hsa-mir-765, hsa-mir-766, hsa-mir-767, hsa-mir-769, hsa-mir-873, hsa-mir-874, hsa-mir-885, hsa-mir-9-1,
hsa-mir-9-2, hsa-mir-9-3, hsa-mir-922, hsa-mir-92a-1, hsa-mir-92a-2, hsa-mir-92b, hsa-mir-93, hsa-mir-933, hsa-mir-935, hsa-mir-938, hsa-mir-941-1, hsa-mir-941-3, hsa-mir-941-4, hsa-mir-942, hsa-mir-944, hsa-mir-95, hsa-mir-96, hsa-mir-98, hsa-mir-99a, hsa-mir-99b

microRNA set: Polycythemia vera
